# PMC8892324-pnas.2111404119.sd02.xlsx-ko Mms Vs Ko Ctrl down-Unnamed 1

Organism: Homo sapiens
Source: Enrichr library Rummagene signatures
Set type: gene sets mined from supplementary tables of open-access papers
Resource: https://rummagene.com/

Labelled down (374):
ZC3H7B, ZFP90, ARX, TRPS1, ZKSCAN2, NR3C1, IRX5, ATF7, SMAD3, MYT1L, TSHZ3, ZNF280D, NR2F1, ETV1, HOXD10, ZXDB, PHF21A, CUX2, ZNF486, KRABD5, AFF1, PROX1, PRDM2, EXOC2, GLIS1,
POU3F2, FOXP1, SSH2, ADAMTS17, DPF3, HOXC8, HMG20A, ZNF804A, NR3C2, ZNF800, SALL2, ZBTB46, RORB, SMAD5, EBF1, MEF2A, ZNF462, ESRRG, RUNX2, TRIM3, NFIX, ZFP64, PRDM10, FOXF2, SHOX2,
ZNF107, POU6F2, ZHX2, PLAG1, KLF3, PKNOX1, HMGA2, ZNF595, ZBTB20, ZNF704, HOXB5, SOX2, TSHZ1, RGS7, FOXG1, SETBP1, ZBTB38, ZNF117, PAX6, NR2E1, SMAD9, PITX2, ARNT2, SOX9, ALX1,
RBPJ, ZFYVE26, SCAPER, ZNF708, SALL3, PLXNA1, NR2F2, SSH1, ZNF729, ETV5, SP8, CHD6, TBR1, DMRTB1, TBX2, JRKL, RORA, THRA, ZNF493, RGS6, ZNF652, SLC39A10, TFDP2, ZBTB10, MTA3,
ZNF25, SORBS2, TUB, ZNF609, SLC4A10, TRERF1, AFF3, TGIF2LY, MLLT3, KLF12, ATXN7, IRX1, FAM171B, GON4L, RFX7, RFX3, PRDM15, PLXNA2, PLAGL1, NR2C1, ZFHX3, ZNF536, ARID2, ZHX3, DNAJC1,
BAZ2B, ZFAT, ZKSCAN1, NFATC3, ZNF507, GLI3, PRDM16, FOXC1, TCF12, MEIS2, ZNF722, SOX11, LHX2, MBNL1, EMX2, FMNL2, MET, ZBTB47, FOXD3, ZNF506, CHD2, CAMTA1, ZBTB34, ZNF471, TOX2,
DHX57, ZNF423, NCOA1, TCF4, ZBTB4, SMARCA1, ZBTB1, ATF6, PAWR, BCL11A, IKZF4, CUX1, DMRTA1, PRDM6, IKZF2, ZHX1, FOXN3, TBX5, ZFP28, ZNF318, MSX2, TCF7L2, HOXA1, HNF4G, ERG,
GLI2, ZFP30, CREB3L2, ZNF605, ZNF718, MEIS1, DEPDC5, ELK3, RAPGEF4, PHF20, ZNF438, DACH2, DMTF1, FBN1, ZNF516, PBX3, BCL11B, SATB2, BBX, ZNF711, ZNF667, ONECUT2, HIVEP1, ZNF518B, ZNF451,
NPAS2, PRDM5, ZEB1, HELZ, ZNF292, ZNF618, FOXK1, JAZF1, ZNF365, ASCL1, ZC3H6, TSC22D2, ZFP2, RAG1, HNF1B, KLF7, ZNF445, ETV6, ZNF532, ZNF503, ZFHX4, SATB1, ZNF385B, TEAD1, CHD7,
TSHZ2, ZFPM2, TRIM32, DACH1, CREB5, KIAA1549, AFF4, ZNF251, LCOR, ZNF521, ZNF8, POU3F4, SOX5, PLXNC1, MEF2C, ZNF827, PLXNA4, HIC2, ZIC1, YY1AP1, RREB1, HDX, MECP2, ZNF334, ARID5B,
PLXNA3, ZNF664, SHPRH, ZNF354C, ZXDC, EBF3, ZNF490, MBNL3, YEATS2, ZBTB44, HMBOX1, MLXIP, EPAS1, HSF2, ZNF90, SP4, LGR4, MACF1, MKX, EZH1, RAPGEF5, ZNF600, MITF, ZNF804B, NR6A1,
ZNF208, ZNF880, CLOCK, PBX1, SIX3, GLIS3, TOX3, HOXC4, ZXDA, HIVEP3, AHR, ZNF99, CHD9, POU2F1, HOXC6, PAX3, ZEB2, ZSCAN20, ZNF728, FOXN2, HOXB1, YY2, PKHD1, ZSCAN18, ZMAT3,
FOXP2, ZNF608, FOXJ3, MAF, THRB, LIN28B, BNC2, VEZF1, ZFP37, NEUROD1, ZNF236, TUT7, TBX20, PRDM9, NFIC, PRDM7, NFIB, NFIA, ZNF679, ZNF407, HOXD8, SNAI2, HOXC9, LCORL, DZIP1L,
ZBTB40, HIVEP2, CASZ1, PRDM8, GTF2IRD2B, FOXO3, SOX8, POU3F3, AEBP2, TOX, SALL1, CREBL2, GRHL2, BACH2, FOXD2, ZNF732, DZIP1, MBD2, ZNF839, ISL1, ZNF716, ZFP14, OLIG3, RFX4, SOX4,
SIX2, ZNF91, ST18, ZNF735, PKNOX2, GTF2IRD2, ZNF248, NR5A2, ZNF726, RERE, NFAT5, EEA1, HOXB7, NPAS3, TGIF2LX, PAX5, ESR1, RARB, NCOA2, TUT4, HOXB2, SOX6, MBNL2, ASH1L

Study: PMC8892324
